Organism: Homo sapiens
Source: Enrichr library Elsevier Pathway Collection
Set type: genes taking part in a curated pathway
Resource: http://www.transgene.ru/disease-pathways/

Genes (70):
- AKT1 (AKT serine/threonine kinase 1)
- APAF1 (apoptotic peptidase activating factor 1)
- BAD (BCL2 associated agonist of cell death)
- BAX (BCL2 associated X, apoptosis regulator)
- BCL2 (BCL2 apoptosis regulator)
- BCL2L1 (BCL2 like 1)
- BRAF (B-Raf proto-oncogene, serine/threonine kinase)
- CASP3 (caspase 3)
- CASP9 (caspase 9)
- CDKN1B (cyclin dependent kinase inhibitor 1B)
- CREB1 (cAMP responsive element binding protein 1)
- CREBBP (CREB binding lysine acetyltransferase)
- CTNNB1 (catenin beta 1)
- CYCS (cytochrome c, somatic)
- DLL1 (delta like canonical Notch ligand 1)
- DLL3 (delta like canonical Notch ligand 3)
- DLL4 (delta like canonical Notch ligand 4)
- EGF (epidermal growth factor)
- EGFR (epidermal growth factor receptor)
- EP300 (EP300 lysine acetyltransferase)
- ERBB2 (erb-b2 receptor tyrosine kinase 2)
- ERBB3 (erb-b2 receptor tyrosine kinase 3)
- ERBB4 (erb-b2 receptor tyrosine kinase 4)
- ESR1 (estrogen receptor 1)
- FOS (Fos proto-oncogene, AP-1 transcription factor subunit)
- FOXO1 (forkhead box O1)
- FOXO3 (forkhead box O3)
- GRB2 (growth factor receptor bound protein 2)
- GSK3B (glycogen synthase kinase 3 beta)
- HBEGF (heparin binding EGF like growth factor)
- HES1 (hes family bHLH transcription factor 1)
- HRAS (HRas proto-oncogene, GTPase)
- JAG1 (jagged canonical Notch ligand 1)
- JAG2 (jagged canonical Notch ligand 2)
- JAK1 (Janus kinase 1)
- JAK2 (Janus kinase 2)
- JUN (Jun proto-oncogene, AP-1 transcription factor subunit)
- KRAS (KRas proto-oncogene, GTPase)
- LEF1 (lymphoid enhancer binding factor 1)
- MAML1 (mastermind like transcriptional coactivator 1)
- MAML3 (mastermind like transcriptional coactivator 3)
- MAP2K1 (mitogen-activated protein kinase kinase 1)
- MAP2K2 (mitogen-activated protein kinase kinase 2)
- MAP2K3 (mitogen-activated protein kinase kinase 3)
- MAP2K4 (mitogen-activated protein kinase kinase 4)
- MAP3K5 (mitogen-activated protein kinase kinase kinase 5)
- MAPK1 (mitogen-activated protein kinase 1)
- MAPK10 (mitogen-activated protein kinase 10)
- MAPK3 (mitogen-activated protein kinase 3)
- MAPK8 (mitogen-activated protein kinase 8)
- MAPK9 (mitogen-activated protein kinase 9)
- MDM2 (MDM2 proto-oncogene)
- MTOR (mechanistic target of rapamycin kinase)
- MYC (MYC proto-oncogene, bHLH transcription factor)
- NCOA1 (nuclear receptor coactivator 1)
- NCOA3 (nuclear receptor coactivator 3)
- NOTCH3 (notch receptor 3)
- NRG1 (neuregulin 1)
- PDPK1 (3-phosphoinositide dependent protein kinase 1)
- PIK3CA (phosphatidylinositol-4,5-bisphosphate 3-kinase catalytic subunit alpha)
- PIK3R1 (phosphoinositide-3-kinase regulatory subunit 1)
- PTEN (phosphatase and tensin homolog)
- SHC1 (SHC adaptor protein 1)
- SOS1 (SOS Ras/Rac guanine nucleotide exchange factor 1)
- SRC (SRC proto-oncogene, non-receptor tyrosine kinase)
- STAT3 (signal transducer and activator of transcription 3)
- STAT5A (signal transducer and activator of transcription 5A)
- TCF4 (transcription factor 4)
- TGFA (transforming growth factor alpha)
- TP53 (tumor protein p53)

Set: Low-Grade Serous Ovarian Carcinoma
